# dli-1

Organism: Caenorhabditis elegans
Source: WormEnrichr library PPI Hubs BioGRID 2018
Set type: interaction partners of the named gene

Genes (11):
aldo-2, col-143, daam-1, klc-2, mtx-1, pbs-7, san-1, sqt-2, unc-16, Y113G7A.13, Y57G11C.22
